Organism: Mus musculus
Source: MSigDB 2026.2.Mm, GO biological process

Members (40):
- Adarb1 (adenosine deaminase, RNA-specific, B1)
- Atp1a3 (ATPase, Na+/K+ transporting, alpha 3 polypeptide)
- Atp1b2 (ATPase, Na+/K+ transporting, beta 2 polypeptide)
- B4galnt1 (beta-1,4-N-acetyl-galactosaminyl transferase 1)
- Bcl7a (B cell CLL/lymphoma 7A)
- Borcs7 (BLOC-1 related complex subunit 7)
- Cntnap2 (contactin associated protein-like 2)
- Dctn1 (dynactin 1)
- Dpp4 (dipeptidylpeptidase 4)
- Elp6 (elongator acetyltransferase complex subunit 6)
- Ext1 (exostosin glycosyltransferase 1)
- Fmc1 (formation of mitochondrial complex V assembly factor 1)
- Gabrb3 (GABRB3, gamma-aminobutyric acid type A receptor subunit beta 3)
- Gba1 (glucosylceramidase beta 1)
- Gmppa (GDP-mannose pyrophosphorylase A)
- Grcc10 (gene rich cluster, C10 gene)
- Grp (gastrin releasing peptide)
- Grpr (gastrin releasing peptide receptor)
- Iglon5 (IgLON family member 5)
- Kcnq2 (potassium voltage-gated channel, subfamily Q, member 2)
- Kcnq3 (potassium voltage-gated channel, subfamily Q, member 3)
- Litchi (long non-coding RNA in Chat intron)
- Lonrf2 (LON peptidase N-terminal domain and ring finger 2)
- Mdga2 (MAM domain containing glycosylphosphatidylinositol anchor 2)
- Mfsd2a (MFSD2 lysolipid transporter A, lysophospholipid)
- Mfsd8 (major facilitator superfamily domain containing 8)
- Naglu (alpha-N-acetylglucosaminidase (Sanfilippo disease IIIB))
- Ndufs4 (NADH:ubiquinone oxidoreductase core subunit S4)
- Nr3c1 (nuclear receptor subfamily 3, group C, member 1)
- Pfkfb3 (6-phosphofructo-2-kinase/fructose-2,6-biphosphatase 3)
- Pmp22 (peripheral myelin protein 22)
- Pomc (pro-opiomelanocortin-alpha)
- Prkaa1 (protein kinase, AMP-activated, alpha 1 catalytic subunit)
- Sgsh (N-sulfoglucosamine sulfohydrolase (sulfamidase))
- Slc1a1 (solute carrier family 1 (neuronal/epithelial high affinity glutamate transporter, system Xag), member 1)
- Spg11 (SPG11, spatacsin vesicle trafficking associated)
- Tuba1a (tubulin, alpha 1A)
- Vps13a (vacuolar protein sorting 13A)
- Vps54 (VPS54 GARP complex subunit)
- Wdr47 (WD repeat domain 47)

Set: GOBP_MOTOR_BEHAVIOR
motor behavior
Exact source: GO:0061744
